Organism: Homo sapiens
Source: DisGeNET, curated associations
Class: Neoplastic Process

Associated genes (6):
- BCOR (BCL6 corepressor): score 0.40; ORPHANET; 1 papers
- YWHAE (tyrosine 3-monooxygenase/tryptophan 5-monooxygenase activation protein epsilon): score 0.39; ORPHANET; 1 papers
- NUTM2B (NUT family member 2B): score 0.34; ORPHANET; 1 papers
- TERT (telomerase reverse transcriptase): score 0.31; ORPHANET; 2 papers
- IRX2 (iroquois homeobox 2): score 0.31; ORPHANET; 2 papers
- NUTM2E (NUT family member 2E): score 0.30; ORPHANET; 1 papers

Disease: Clear cell sarcoma of kidney
UMLS: C0334488
